RAD21 (part 2 of 4)
Homo sapiens, Harmonizome dataset ENCODE Transcription Factor Targets

RAD21 homolog (S. pombe). The protein encoded by this gene is highly similar to the gene product of Schizosaccharomyces pombe rad21, a gene involved in the repair of DNA double-strand breaks, as well as in chromatid cohesion during mitosis. This protein is a nuclear phospho-protein, which becomes hyperphosphorylated in cell cycle M phase. The highly regulated association of this protein with mitotic chromatin specifically at the centromere region suggests its role in sister chromatid cohesion in mitotic cells. [provided by RefSeq, Jul 2008] (NCBI Entrez Gene Database, 5885)

Link: http://www.ncbi.nlm.nih.gov/gene/5885
Set type: transcription factor
Association: target gene-transcription factor associations by binding of transcription factor near transcription start site of gene
Measurement: transcription factor DNA-binding by ChIP-seq

Genes, continued:
CP, CPA1, CPA4, CPAMD8, CPAP, CPD, CPE, CPEB1, CPEB2, CPEB3, CPEB4, CPED1, CPLANE1, CPLX1, CPLX2, CPLX3, CPM, CPN2, CPNE1, CPNE2, CPNE3, CPNE4, CPNE5, CPNE7, CPNE8,
CPNE9, CPOX, CPPED1, CPQ, CPS1-IT1, CPSF1, CPSF3, CPSF4, CPSF4L, CPSF7, CPT1A, CPT1C, CPT2, CPTP, CPVL, CPXM1, CPXM2, CPZ, CR1L, CR2, CRABP1, CRABP2, CRACDL, CRACR2A, CRACR2B,
CRADD, CRAMP1, CRAT, CRB1, CRB2, CRB3, CRBN, CRCP, CRCT1, CREB1, CREB3, CREB3L1, CREB3L2, CREB3L4, CREB5, CREBBP, CREBL2, CREBRF, CREBZF, CREG1, CREG2, CRELD1, CRELD2, CREM, CRH,
CRHBP, CRHR1, CRHR2, CRIM1, CRIP1, CRIP2, CRIP3, CRIPT, CRISP1, CRISP2, CRISPLD1, CRISPLD2, CRK, CRKL, CRLF1, CRLF2, CRLF3, CRLS1, CRMA, CRMP1, CRNDE, CROCC, CROT, CRPPA, CRTAC1,
CRTAP, CRTC1, CRTC2, CRTC3, CRX, CRY1, CRY2, CRYAA, CRYAB, CRYBA2, CRYBB2P1, CRYBB3, CRYBG1, CRYBG3, CRYGB, CRYGC, CRYGN, CRYGS, CRYL1, CRYM, CRYZ, CRYZL1, CS, CSAD, CSDC2,
CSDE1, CSE1L, CSF1, CSF1R, CSF2, CSF2RA, CSF2RBP1, CSF3, CSGALNACT1, CSGALNACT2, CSH2, CSHL1, CSK, CSKMT, CSMD1, CSMD2, CSMD3, CSN1S2BP, CSNK1A1, CSNK1D, CSNK1E, CSNK1G1, CSNK1G2, CSNK1G3, CSNK2A2,
CSNK2B, CSPG4, CSPG5, CSPP1, CSRNP1, CSRNP2, CSRNP3, CSRP1, CSRP2, CSRP3, CST3, CST4, CST6, CST9, CSTB, CSTF1, CSTF2, CSTF2T, CSTF3, CSTL1, CSTPP1, CT45A1, CT45A6, CT55, CT62,
CT83, CTAGE1, CTAGE7P, CTBP1, CTBP1-DT, CTBP2, CTBS, CTC1, CTCF, CTCFL, CTDNEP1, CTDP1, CTDSP1, CTDSP2, CTDSPL, CTDSPL2, CTH, CTHRC1, CTIF, CTNNA1, CTNNA2, CTNNA3, CTNNAL1, CTNNB1, CTNNBIP1,
CTNNBL1, CTNND1, CTNND2, CTNS, CTPS1, CTR9, CTRL, CTSA, CTSB, CTSC, CTSD, CTSH, CTSK, CTSL, CTSL3P, CTSO, CTSS, CTSV, CTSZ, CTTN, CTTNBP2, CTTNBP2NL, CTU1, CTU2, CTXN1,
CTXN2, CTXN3, CUBN, CUEDC1, CUEDC2, CUL1, CUL3, CUL4A, CUL5, CUL7, CUL9, CUTA, CUTC, CUX1, CUX2, CUZD1, CWC15, CWC22, CWC25, CWC27, CWF19L1, CWF19L2, CWH43, CX3CL1, CXADR,
CXCL1, CXCL12, CXCL16, CXCL17, CXCL2, CXCL3, CXCL5, CXCL6, CXCL8, CXCR1, CXCR3, CXCR4, CXCR5, CXCR6, CXorf58, CXorf66, CXXC1, CXXC4, CXXC5, CYB561, CYB561A3, CYB561D1, CYB5A, CYB5B, CYB5D1,
CYB5D2, CYB5R1, CYB5R3, CYB5R4, CYB5R5, CYBA, CYBB, CYBC1, CYBRD1, CYC1, CYCS, CYCSP52, CYFIP1, CYFIP2, CYLC1, CYLD, CYP11A1, CYP19A1, CYP1A1, CYP1B1, CYP20A1, CYP21A2, CYP26A1, CYP26B1, CYP26C1,
CYP27A1, CYP27B1, CYP2A13, CYP2A6, CYP2D6, CYP2R1, CYP2S1, CYP2U1, CYP2W1, CYP3A4, CYP3A43, CYP3A7, CYP46A1, CYP4F11, CYP4F12, CYP4F2, CYP4F3, CYP4V2, CYP4X1, CYP51A1, CYP7B1, CYP8B1, CYREN, CYRIA, CYRIB,
CYS1, CYSRT1, CYSTM1, CYTH1, CYTH2, CYTH3, CYTH4, CYTIP, CYTL1, CYTOR, CYYR1, CZIB, D21S2088E, D2HGDH, DAAM1, DAAM2, DAB1, DAB2, DAB2IP, DACH1, DACT1, DACT3, DAD1, DAG1, DAGLA,
DAGLB, DALRD3, DANCR, DAND5, DAO, DAP, DAP3, DAPK1, DAPK2, DAPK3, DAPP1, DARS1, DARS2, DAXX, DAZAP1, DAZAP2, DAZL, DBF4, DBF4B, DBH, DBI, DBIL5P, DBN1, DBNDD1, DBNDD2,
DBNL, DBP, DBR1, DBT, DCAF10, DCAF11, DCAF12, DCAF12L1, DCAF13, DCAF15, DCAF16, DCAF17, DCAF4, DCAF5, DCAF6, DCAF7, DCBLD1, DCBLD2, DCC, DCDC1, DCHS1, DCHS2, DCK, DCLK1, DCLK2,
DCLK3, DCLRE1A, DCLRE1B, DCLRE1C, DCN, DCP1A, DCP1B, DCP2, DCPH1, DCPS, DCTD, DCTN1, DCTN2, DCTN5, DCTN6, DCTPP1, DCUN1D1, DCUN1D2, DCUN1D3, DCUN1D4, DCUN1D5, DCXR, DDAH1, DDAH2, DDB1,
DDB2, DDC, DDHD1, DDHD2, DDI2, DDIAS, DDIT3, DDIT4, DDIT4L, DDO, DDOST, DDR1, DDR2, DDRGK1, DDT, DDX1, DDX10, DDX11, DDX11L10, DDX11L2, DDX17, DDX18, DDX19A, DDX19B, DDX20,
DDX21, DDX23, DDX24, DDX27, DDX28, DDX31, DDX39B, DDX3X, DDX41, DDX42, DDX43, DDX46, DDX47, DDX5, DDX50, DDX51, DDX52, DDX54, DDX55, DDX56, DDX59, DDX6, DDX60, DDX60L, DEAF1,
DECR1, DECR2, DEDD, DEDD2, DEF6, DEF8, DEFA10P, DEFB1, DEFB114, DEFB119, DEFB121, DEFB123, DEFB128, DEFB129, DEFB132, DEGS1, DEK, DELE1, DELEC1, DEMA1, DENND10, DENND10P1, DENND1A, DENND1B, DENND1C,
DENND2C, DENND2D, DENND3, DENND4A, DENND4B, DENND4C, DENND5A, DENND5B, DENND6A, DENND6B, DENR, DEPDC1, DEPDC1B, DEPDC4, DEPDC5, DEPDC7, DEPP1, DEPTOR, DERA, DERL1, DERL3, DES, DESI1, DESI2, DET1,
DEXI, DFFB, DGAT1, DGAT2, DGCR2, DGCR5, DGCR6, DGCR6L, DGCR8, DGKA, DGKD, DGKE, DGKG, DGKH, DGKI, DGKK, DGKZ, DGLUCY, DGUOK, DHCR24, DHDDS, DHDH, DHFR, DHODH, DHPS,
DHRS1, DHRS11, DHRS12, DHRS13, DHRS2, DHRS3, DHRS4, DHRS4-AS1, DHRS4L1, DHRS7, DHRS7B, DHRS9, DHRSX, DHTKD1, DHX15, DHX16, DHX29, DHX32, DHX33, DHX34, DHX35, DHX36, DHX37, DHX38, DHX40,
DHX57, DHX58, DHX8, DHX9, DIABLO, DIAPH1, DIAPH2, DIAPH3, DICER1, DICER1-AS1, DIDO1, DIMT1, DIO1, DIO3, DIP2A, DIP2B, DIP2C, DIP2C-AS1, DIPK1A, DIPK1B, DIPK2A, DIRAS1, DIRAS2, DIRAS3, DIRC1,
DIRC3, DIS3L, DIS3L2, DISC1, DISC2, DISP1, DISP2, DIXDC1, DKC1, DKFZP434A062, DKFZP434J0226, DKK1, DKK2, DKK3, DKK4, DKKL1, DLAT, DLC1, DLD, DLEC1, DLEU1, DLEU2, DLEU7, DLG1, DLG2,
DLG3, DLG4, DLG5, DLGAP1, DLGAP4, DLGAP5, DLK1, DLK2, DLL1, DLL3, DLL4, DLX1, DLX2, DLX3, DLX4, DLX5, DLX6, DMAC2, DMAC2L, DMAP1, DMBX1, DMC1, DMD, DMKN, DMPK,
DMRT1, DMRT2, DMRT3, DMRTA1, DMRTA2, DMTF1, DMTN, DMWD, DMXL1, DMXL2, DNA2, DNAAF1, DNAAF11, DNAAF19, DNAAF2, DNAAF3, DNAAF4, DNAAF4-CCPG1, DNAAF5, DNAAF6, DNAAF8, DNAAF9, DNAH1, DNAH10, DNAH11,
DNAH12, DNAH14, DNAH3, DNAH7, DNAH9, DNAI1, DNAI7, DNAJA1, DNAJA2, DNAJA4, DNAJB1, DNAJB12, DNAJB14, DNAJB2, DNAJB3P, DNAJB5, DNAJB8, DNAJB8-AS1, DNAJB9, DNAJC1, DNAJC10, DNAJC11, DNAJC12, DNAJC13, DNAJC14,
DNAJC15, DNAJC16, DNAJC17, DNAJC18, DNAJC19, DNAJC21, DNAJC22, DNAJC24, DNAJC25, DNAJC25-GNG10, DNAJC27, DNAJC27-AS1, DNAJC3, DNAJC30, DNAJC5, DNAJC5B, DNAJC6, DNAJC7, DNAJC9, DNAJC9-AS1, DNAL1, DNALI1, DNASE1, DNASE1L1, DNASE1L2,
DNASE1L3, DNASE2, DND1, DNER, DNHD1, DNLZ, DNM1, DNM1L, DNM2, DNM3, DNM3OS, DNMBP, DNMBP-AS1, DNMT1, DNMT3A, DNMT3B, DNMT3L, DNPEP, DNPH1, DNTTIP1, DNTTIP2, DOC2B, DOC2GP, DOCK1, DOCK10,
DOCK11, DOCK2, DOCK3, DOCK4, DOCK5, DOCK6, DOCK7, DOCK8, DOCK8-AS1, DOCK9, DOK1, DOK2, DOK3, DOK4, DOK5, DOK6, DOK7, DOLK, DONSON, DOP1A, DOP1B, DORIP1, DOT1L, DPAGT1, DPEP3,
DPF3, DPH1, DPH2, DPH3, DPH5, DPH6, DPH7, DPM1, DPM2, DPM3, DPP10, DPP3, DPP4, DPP6, DPP7, DPP8, DPP9, DPPA3, DPT, DPY19L1, DPY19L2, DPY19L2P2, DPY19L2P3, DPY19L3, DPY19L4,
DPY30, DPYD, DPYSL2, DPYSL3, DPYSL4, DPYSL5, DR1, DRAM1, DRAM2, DRAP1, DRAXIN, DRC1, DRC10, DRC11, DRC12, DRC2, DRC3, DRC7, DRC8, DRD1, DRD2, DRD3, DRD5, DRG1, DRG2,
DROSHA, DRP2, DSC2, DSC3, DSCAM, DSCAM-AS1, DSCAML1, DSCC1, DSCR8, DSCR9, DSE, DSEL, DSG2, DSN1, DSP, DSTN, DSTYK, DTD1, DTD2, DTHD1, DTL, DTNA, DTNB, DTNBP1, DTWD1,
DTWD2, DTX2, DTX3L, DTX4, DTYMK, DUOX2, DUOXA1, DUOXA2, DUS1L, DUS2, DUS3L, DUS4L, DUSP1, DUSP10, DUSP11, DUSP12, DUSP13B, DUSP14, DUSP16, DUSP18, DUSP19, DUSP2, DUSP22, DUSP23, DUSP28,
DUSP3, DUSP4, DUSP5, DUSP6, DUSP7, DUSP8, DUSP9, DUT, DVL1, DVL2, DVL3, DXO, DYDC1, DYDC2, DYM, DYNC1H1, DYNC1I1, DYNC1I2, DYNC1LI1, DYNC1LI2, DYNC2H1, DYNC2LI1, DYNLL1, DYNLL2, DYNLRB1,
DYNLRB2, DYNLT1, DYNLT3, DYRK1A, DYRK1B, DYRK2, DYRK3, DYSF, DZANK1, DZIP1, DZIP1L, DZIP3, E2F1, E2F2, E2F3, E2F4, E2F5, E2F6, E2F7, E2F8, E4F1, EAF1, EAF2, EAPP, EARS2,
EBAG9, EBF1, EBF2, EBF3, EBF4, EBI3, EBNA1BP2, EBP, EBPL, ECD, ECE1, ECE2, ECEL1, ECEL1P2, ECH1, ECHDC1, ECHDC2, ECHDC3, ECI1, ECI2, ECM1, ECPAS, ECRG4, ECSIT, ECT2L,
EDA2R, EDAR, EDARADD, EDC3, EDC4, EDEM1, EDEM2, EDEM3, EDF1, EDIL3, EDN1, EDN2, EDN3, EDNRA, EDRF1, EEA1, EED, EEF1A1, EEF1A2, EEF1AKMT1, EEF1AKMT2, EEF1AKMT3, EEF1D, EEF1DP3, EEF1E1,
EEF1E1-BLOC1S5, EEF1G, EEF2, EEF2K, EEF2KMT, EEFSEC, EEIG1, EEIG2, EEPD1, EFCAB10, EFCAB11, EFCAB12, EFCAB13, EFCAB14, EFCAB3, EFCAB6, EFCAB7, EFEMP1, EFEMP2, EFHC1, EFHD1, EFHD2, EFL1, EFNA1, EFNA2,
EFNA4, EFNA5, EFNB1, EFNB2, EFNB3, EFR3A, EFR3B, EFS, EFTUD2, EGFEM1P, EGFLAM, EGFR, EGLN1, EGLN2, EGLN3, EGOT, EGR1, EGR2, EGR3, EGR4, EHBP1, EHBP1L1, EHD1, EHD2, EHD3,
EHD4, EHHADH, EHMT1, EI24, EID1, EID2, EID2B, EIF1, EIF1AD, EIF1AX, EIF1AY, EIF1B, EIF2A, EIF2AK1, EIF2AK2, EIF2AK3, EIF2AK4, EIF2B2, EIF2B3, EIF2B4, EIF2B5, EIF2D, EIF2S1, EIF2S2, EIF2S3,
EIF3A, EIF3B, EIF3D, EIF3F, EIF3G, EIF3I, EIF3IP1, EIF3J, EIF3K, EIF3L, EIF3M, EIF4A1, EIF4A2, EIF4A3, EIF4B, EIF4E, EIF4E1B, EIF4E2, EIF4E3, EIF4EBP1, EIF4EBP2, EIF4EBP3, EIF4ENIF1, EIF4G1, EIF4G2,
EIF4G3, EIF4H, EIF5, EIF5A, EIF5A2, EIF5B, EIF6, ELAC1, ELAC2, ELAPOR1, ELAPOR2, ELAVL1, ELAVL2, ELAVL3, ELAVL4, ELF2, ELF3, ELF4, ELF5, ELFN1, ELFN2, ELK1, ELK3, ELK4, ELL,
ELL2, ELL3, ELMO1, ELMO2, ELMO3, ELMOD1, ELMOD2, ELMOD3, ELN, ELOF1, ELOVL1, ELOVL2, ELOVL3, ELOVL4, ELOVL5, ELOVL6, ELOVL7, ELP1, ELP2, ELP3, ELP4, ELP5, ELP6, EMB, EMBP1,
EMC1, EMC2, EMC3, EMC4, EMC6, EMC7, EMC8, EMC9, EMD, EME2, EMG1, EMID1, EMILIN1, EMILIN2, EMILIN3, EML1, EML2, EML3, EML4, EML5, EML6, EMP1, EMP2, EMP3, EMSY,
EMX1, EMX2, EMX2OS, ENAH, ENC1, ENDOD1, ENDOG, ENDOV, ENG, ENGASE, ENKD1, ENKUR, ENO1, ENO1-AS1, ENO2, ENO3, ENO4, ENOPH1, ENOSF1, ENOX1, ENOX2, ENPP1, ENSA, ENTPD1, ENTPD2,
ENTPD3, ENTPD3-AS1, ENTPD5, ENTPD6, ENTPD7, ENTPD8, ENTREP1, ENTREP2, ENTREP3, ENY2, EOGT, EOLA1, EOLA2, EOMES, EP300, EP400, EP400P1, EPAS1, EPB41, EPB41L2, EPB41L3, EPB41L4A, EPB41L4A-AS1, EPB41L4B, EPB41L5,
EPC1, EPC2, EPCAM, EPCIP-AS1, EPDR1, EPG5, EPGN, EPHA1, EPHA10, EPHA2, EPHA3, EPHA4, EPHA5, EPHA6, EPHA7, EPHB1, EPHB2, EPHB3, EPHB4, EPHB6, EPHX1, EPHX2, EPHX3, EPHX4, EPM2A,
EPM2AIP1, EPN2, EPN3, EPO, EPOP, EPOR, EPPIN, EPPIN-WFDC6, EPRS1, EPS15, EPS15L1, EPS8, EPS8L1, EPS8L2, EPS8L3, EPSTI1, EPX, ERAL1, ERAP1, ERBB2, ERBB3, ERBB4, ERBIN, ERC1, ERC2,
ERC2-IT1, ERCC1, ERCC2, ERCC3, ERCC4, ERCC5, ERCC6, ERCC6L, ERCC6L2, ERCC6L2-AS1, ERCC8, EREG, ERF, ERFE, ERGIC1, ERGIC2, ERGIC3, ERH, ERI1, ERI2, ERICH1, ERICH2, ERICH3, ERICH5, ERICH6,
ERICH6B, ERLEC1, ERLIN1, ERLIN2, ERMAP, ERMARD, ERMN, ERMP1, ERN1, ERO1A, ERP27, ERP29, ERP44, ERRFI1, ERV3-1, ERVK13-1, ERVMER34-1, ESAM, ESCO1, ESM1, ESPL1, ESPN, ESPNL, ESPNP, ESR1,
ESR2, ESRP1, ESRP2, ESRRA, ESRRG, ESS2, ESX1, ESYT1, ESYT2, ESYT3, ETAA1, ETF1, ETFA, ETFB, ETFBKMT, ETFDH, ETFRF1, ETHE1, ETNK1, ETNPPL, ETS1, ETS2, ETV1, ETV2, ETV3,
ETV4, ETV5, ETV6, ETV7, EVA1A, EVA1B, EVA1C, EVC, EVC2, EVI2B, EVI5L, EVPLL, EWSAT1, EXD1, EXD2, EXD3, EXO1, EXO5, EXOC2, EXOC3, EXOC3-AS1, EXOC3L1, EXOC3L4, EXOC4, EXOC6,
EXOC7, EXOC8, EXOG, EXOSC1, EXOSC2, EXOSC3, EXOSC4, EXOSC5, EXOSC6, EXOSC7, EXOSC8, EXOSC9, EXPH5, EXT1, EXT2, EXTL1, EXTL2, EXTL3, EYA1, EYA2, EYA3, EYA4, EZH1, EZH2, EZR,
F10, F11R, F12, F13B, F2, F2R, F2RL1, F2RL3, F3, F5, F7, F8A1, FA2H, FAAH2, FAAP100, FAAP20, FAAP24, FABP1, FABP12, FABP3, FABP5, FABP5P3, FABP6, FADD, FADS1,
FADS2, FADS3, FADS6, FAF1, FAF2, FAH, FAHD1, FAHD2A, FAIM, FAIM2, FAM107A, FAM107B, FAM110A, FAM110B, FAM110C, FAM111A, FAM114A2, FAM117A, FAM117B, FAM120A, FAM120A2P, FAM120AOS, FAM120B, FAM120C, FAM124A,
FAM124B, FAM131A, FAM131B, FAM131C, FAM133A, FAM133B, FAM135A, FAM13A, FAM13B, FAM13C, FAM149A, FAM149B1, FAM151B, FAM156A, FAM161A, FAM161B, FAM162A, FAM162B, FAM163A, FAM163B, FAM167A, FAM167B, FAM168A, FAM168B, FAM169A,
FAM170B, FAM171A1, FAM171A2, FAM171B, FAM174A, FAM174B, FAM174C, FAM177A1, FAM177B, FAM178B, FAM181B, FAM184A, FAM184B, FAM185A, FAM187B, FAM193A, FAM193B, FAM194C, FAM199X, FAM201A, FAM204A, FAM20A, FAM20B, FAM20C, FAM215A,
FAM216A, FAM217B, FAM219A, FAM220A, FAM221A, FAM222A, FAM222B, FAM225A, FAM225B, FAM227A, FAM227B, FAM228B, FAM229B, FAM234A, FAM234B, FAM241A, FAM241B, FAM24A, FAM24B, FAM24B-CUZD1, FAM32A, FAM3A, FAM3B, FAM3C, FAM43A,
FAM43B, FAM47E, FAM47E-STBD1, FAM50A, FAM50B, FAM53B, FAM53C, FAM66B, FAM66C, FAM66D, FAM76A, FAM76B, FAM78A, FAM78B, FAM81A, FAM86C1P, FAM86C2P, FAM86DP, FAM86EP, FAM86FP, FAM89A, FAM89B, FAM8A1, FAM91A1, FAM9B,
FAN1, FANCA, FANCB, FANCC, FANCD2, FANCE, FANCF, FANCG, FANCI, FANCL, FANCM, FAP, FAR1, FARP1, FARP2, FARS2, FARSB, FAS, FAS-AS1, FASN, FASTK, FASTKD5, FAT1, FAT2, FAT4,
FATE1, FAU, FAXC, FBF1, FBH1, FBL, FBLIM1, FBLL1, FBLN1, FBLN2, FBLN5, FBLN7, FBN1, FBN2, FBN3, FBP2, FBRS, FBRSL1, FBXL12, FBXL13, FBXL14, FBXL15, FBXL16, FBXL17, FBXL18,
FBXL19-AS1, FBXL2, FBXL20, FBXL21P, FBXL22, FBXL3, FBXL4, FBXL5, FBXL6, FBXL7, FBXL8, FBXL9P, FBXO10, FBXO11, FBXO16, FBXO17, FBXO2, FBXO22, FBXO24, FBXO25, FBXO27, FBXO28, FBXO3, FBXO30, FBXO31,
FBXO32, FBXO33, FBXO34, FBXO36, FBXO38, FBXO39, FBXO4, FBXO40, FBXO41, FBXO42, FBXO43, FBXO44, FBXO45, FBXO46, FBXO47, FBXO5, FBXO6, FBXO7, FBXO9, FBXW11, FBXW2, FBXW4, FBXW4P1, FBXW5, FBXW7,
FBXW8, FCER2, FCF1, FCGRT, FCHO2, FCHSD1, FCHSD2, FCN1, FCN3, FCRL6, FCRLB, FCSK, FDPS, FDX1, FDX2, FDXACB1, FDXR, FECH, FEM1A, FEM1B, FEM1C, FEN1, FER, FER1L6-AS1, FERD3L,
FERMT1, FERMT2, FERMT3, FERRY3, FES, FEV, FEZ1, FEZ2, FEZF1, FFAR1, FFAR3, FGA, FGD1, FGD2, FGD3, FGD4, FGD6, FGF1, FGF10, FGF12, FGF13, FGF14, FGF14-IT1, FGF18, FGF19,
FGF2, FGF20, FGF21, FGF23, FGF4, FGF5, FGF7, FGF8, FGF9, FGFBP2, FGFBP3, FGFR1, FGFR1OP2, FGFR2, FGFR3, FGFR4, FGFRL1, FGG, FGGY, FGL1, FGL2, FHAD1, FHDC1, FHIP1A, FHIP1B,
FHIP2A, FHIP2B, FHIT, FHL2, FHL3, FHOD1, FHOD3, FIBCD1, FIBIN, FIBP, FICD, FIG4, FIGLA, FIGN, FIMP1, FIP1L1, FIRRM, FIS1, FITM2, FIZ1, FJX1, FKBP10, FKBP11, FKBP14, FKBP15,
FKBP1A, FKBP1A-SDCBP2, FKBP1B, FKBP2, FKBP3, FKBP4, FKBP5, FKBP7, FKBP8, FKBP9, FKBPL, FKSG29, FKTN, FLACC1, FLAD1, FLI1, FLII, FLJ13224, FLJ16779, FLJ21408, FLJ22184, FLJ25758, FLJ33534, FLJ36000, FLJ36777,
FLJ37035, FLJ37201, FLJ40194, FLJ42351, FLJ42393, FLJ42627, FLJ43879, FLJ44511, FLJ45513, FLNA, FLNB, FLNC, FLOT1, FLOT2, FLRT1, FLRT2, FLRT3, FLT1, FLT3, FLT3LG, FLT4, FLVCR1, FLVCR1-DT, FLVCR2, FLYWCH1,
FLYWCH2, FMC1, FMN1, FMN2, FMNL1, FMNL2, FMNL3, FMO4, FMO5, FMO6P, FMOD, FMR1, FN1, FN3K, FN3KRP, FNBP1, FNBP1L, FNBP4, FNDC1, FNDC10, FNDC11, FNDC3A, FNDC3B, FNDC4, FNDC5,
FNDC8, FNDC9, FNIP1, FNIP2, FNTA, FNTB, FOLH1B, FOLR3, FOS, FOSB, FOSL1, FOSL2, FOXA1, FOXA2, FOXA3, FOXB1, FOXB2, FOXC1, FOXC2, FOXD1, FOXD2, FOXD3, FOXE1, FOXF1, FOXF2,
FOXG1, FOXH1, FOXI2, FOXJ1, FOXJ3, FOXK1, FOXK2, FOXL1, FOXL2, FOXL2NB, FOXN1, FOXN2, FOXN3, FOXN4, FOXO1, FOXO3, FOXO4, FOXO6, FOXP1, FOXP2, FOXP4, FOXQ1, FOXRED1, FOXRED2, FOXS1,
FPGS, FPGT, FPGT-TNNI3K, FRA10AC1, FRAS1, FRAT1, FRAT2, FREM1, FREM2, FREM3, FRG1, FRG1BP, FRK, FRMD3, FRMD4A, FRMD4B, FRMD5, FRMD6, FRMD6-AS1, FRMD8, FRMPD1, FRMPD4, FRRS1, FRS2, FRS3,
FRY, FRYL, FRZB, FSAF1, FSCB, FSCN1, FSCN2, FSD1L, FSD2, FSIP1, FSIP2, FST, FSTL1, FSTL3, FSTL4, FSTL5, FTCD, FTCDNL1, FTH1, FTL, FTO, FTSJ1, FTSJ3, FTX, FUBP1,
FUBP3, FUCA1, FUCA2, FUNDC1, FURIN, FUT1, FUT2, FUT4, FUT5, FUT7, FUT8, FUT9, FUZ, FXN, FXR1, FXR2, FXYD1, FXYD3, FXYD5, FXYD7, FYB1, FYB2, FYCO1, FYN, FYTTD1,
FZD1, FZD10, FZD2, FZD3, FZD4, FZD5, FZD6, FZD7, FZD8, FZD9, FZR1, G0S2, G3BP1, G3BP2, G6PC1, G6PC3, GAA, GAB1, GAB2, GAB3, GAB4, GABARAP, GABARAPL1, GABARAPL2, GABARAPL3,
GABBR1, GABBR2, GABPA, GABPB1, GABPB1-IT1, GABPB2, GABRA1, GABRA2, GABRA5, GABRB1, GABRB2, GABRB3, GABRD, GABRE, GABRG1, GABRG2, GABRG3, GABRQ, GABRR1, GAD1, GAD2, GADD45A, GADD45B, GADD45G, GADD45GIP1,
GADL1, GAK, GAL, GAL3ST1, GAL3ST2, GAL3ST4, GALC, GALE, GALK1, GALK2, GALM, GALNS, GALNT1, GALNT10, GALNT11, GALNT12, GALNT13, GALNT14, GALNT15, GALNT16, GALNT18, GALNT2, GALNT3, GALNT4, GALNT6,
GALNT7, GALNT9, GALNTL5, GALNTL6, GALP, GALR1, GALR2, GALR3, GALT, GAMT, GAN, GANC, GAP43, GAPDH, GAPDHS, GAPVD1, GAR1, GAREM1, GAREM2, GARIN1A, GARIN2, GARIN6, GARNL3, GARRE1, GART,
GAS1, GAS2, GAS2L1, GAS5, GAS6, GAS7, GASK1A, GASK1B, GATA1, GATA2, GATA3, GATA4, GATA6, GATAD1, GATAD2A, GATAD2B, GATB, GATC, GATD1, GATD3, GATM, GBA1, GBA1LP, GBA2, GBA3,
GBE1, GBGT1, GBP1, GBP2, GBP3, GBP4, GBP5, GBP6, GBX1, GBX2, GCA, GCAT, GCC1, GCC2, GCDH, GCFC2, GCG, GCH1, GCHFR, GCKR, GCLC, GCLM, GCM2, GCN1, GCNT2,
GCNT3, GCOM1, GCSAM, GCSH, GDA, GDAP1, GDAP1L1, GDAP2, GDE1, GDF1, GDF10, GDF11, GDF15, GDF2, GDF5, GDF6, GDF7, GDF9, GDI1, GDI2, GDNF, GDPD1, GDPD2, GDPD3, GDPD4,
GDPD5, GDPGP1, GEM, GEMIN2, GEMIN4, GEMIN6, GEMIN7, GEMIN8, GEMIN8P4, GEN1, GET4, GFER, GFI1, GFI1B, GFM1, GFM2, GFOD1, GFOD2, GFPT2, GFRA1, GFRA2, GFRA3, GFRA4, GGA1, GGA2,
GGA3, GGACT, GGCT, GGCX, GGH, GGNBP1, GGNBP2, GGPS1, GGT1, GGT3P, GGT6, GGT7, GGT8P, GGTA1P, GGTLC2, GH1, GH2, GHDC, GHR, GHRH, GHRL, GHRLOS, GHSR, GID8, GIGYF1,
GIGYF2, GIMAP1, GIMAP1-GIMAP5, GIMAP2, GIMAP3P, GIMAP5, GIMAP6, GIMAP7, GIMAP8, GIMD1, GIN1, GINM1, GINS1, GINS2, GINS3, GINS4, GIPC1, GIPC2, GIPC3, GIPR, GIT1, GIT2, GJA1, GJA10, GJA4,
GJB1, GJB2, GJB3, GJB5, GJB6, GJC1, GJC2, GJC3, GJD2, GJD3, GK, GK5, GKAP1, GLA, GLB1, GLB1L, GLB1L2, GLB1L3, GLCCI1, GLCE, GLDC, GLE1, GLG1, GLI1, GLI3,
GLI4, GLIPR1L1, GLIPR1L2, GLIPR2, GLIS2, GLIS3, GLMN, GLO1, GLOD4, GLOD5, GLP2R, GLRA1, GLRA2, GLRA3, GLRB, GLRX, GLRX2, GLRX3, GLS, GLT8D1, GLT8D2, GLTP, GLTPD2, GLUD1, GLUD2,
GLUL, GLYCTK, GLYR1, GM2A, GMCL1, GMDS, GMEB1, GMEB2, GMFB, GMFG, GMIP, GMNN, GMPPA, GMPPB, GMPR, GMPR2, GMPS, GNA12, GNA13, GNA14, GNA15, GNAI1, GNAI2, GNAI3, GNAL,
GNAO1, GNAO1-AS1, GNAQ, GNAS, GNAS-AS1, GNAT1, GNAT2, GNAZ, GNB1, GNB1L, GNB2, GNB4, GNE, GNG10, GNG11, GNG12, GNG2, GNG3, GNG4, GNG5, GNG7, GNG8, GNGT2, GNL2, GNL3,
GNL3L, GNMT, GNPAT, GNPDA1, GNPDA2, GNPNAT1, GNPTAB, GNPTG, GNRHR2, GOLGA1, GOLGA2, GOLGA3, GOLGA4, GOLGA5, GOLGA7, GOLGA7B, GOLGA8A, GOLGA8B, GOLGB1, GOLIM4, GOLM1, GOLM2, GOLPH3, GOLPH3L, GOLT1A,
GOLT1B, GON4L, GON7, GOPC, GORAB, GORASP1, GORASP2, GOSR1, GOSR2, GOT1, GOT1L1, GOT2, GP1BB, GP2, GP5, GP6, GP9, GPAA1, GPALPP1, GPAM, GPANK1, GPAT2, GPAT3, GPAT4, GPATCH1,
GPATCH11, GPATCH2, GPATCH2L, GPATCH3, GPATCH4, GPATCH8, GPBAR1, GPBP1, GPBP1L1, GPC1, GPC3, GPC4, GPC5, GPC6, GPCPD1, GPD1, GPD1L, GPD2, GPER1, GPHA2, GPHN, GPKOW, GPM6A, GPN1, GPN3,
GPR107, GPR108, GPR12, GPR132, GPR135, GPR137, GPR137B, GPR137C, GPR139, GPR141, GPR142, GPR148, GPR149, GPR150, GPR153, GPR155, GPR156, GPR157, GPR158, GPR160, GPR162, GPR17, GPR173, GPR174, GPR176,
GPR18, GPR180, GPR183, GPR20, GPR26, GPR27, GPR3, GPR35, GPR37, GPR37L1, GPR39, GPR50, GPR55, GPR6, GPR62, GPR63, GPR65, GPR68, GPR75, GPR75-ASB3, GPR78, GPR82, GPR83, GPR85, GPR87,
GPR88, GPRASP1, GPRASP2, GPRASP3, GPRC5A, GPRC5B, GPRC5C, GPRIN1, GPRIN2, GPRIN3, GPS1, GPS2, GPSM1, GPSM2, GPT, GPT2, GPX1, GPX2, GPX4, GPX7, GPX8, GRAMD1A, GRAMD1B, GRAMD1C, GRAMD2B,
GRAMD4, GRB10, GRB14, GRB2, GRB7, GREB1, GREB1L, GREM1, GREM2, GRHL1, GRHL2, GRHL3, GRHPR, GRIA1, GRIA2, GRIA3, GRIA4, GRID1, GRID2, GRIFIN, GRIK1, GRIK2, GRIK3, GRIK4, GRIN2A,
GRIN2B, GRIN2C, GRIN2D, GRIN3A, GRIN3B, GRINA, GRIPAP1, GRK2, GRK3, GRK4, GRK5, GRK6, GRM1, GRM2, GRM3, GRM4, GRM5, GRM6, GRM7, GRM8, GRN, GRP, GRPEL1, GRPEL2, GRPR,
GRSF1, GRWD1, GSAP, GSC, GSDMB, GSDMD, GSDME, GSE1, GSG1, GSG1L, GSK3A, GSK3B, GSN, GSPT1, GSPT2, GSR, GSS, GSTA1, GSTA2, GSTA4, GSTA5, GSTCD, GSTK1, GSTM1, GSTM2,
GSTM3, GSTM4, GSTO1, GSTP1, GSTT1, GSTZ1, GSX1, GSX2, GTF2A1, GTF2B, GTF2E1, GTF2E2, GTF2F1, GTF2F2, GTF2H1, GTF2H2, GTF2H2C, GTF2H2C_2, GTF2H5, GTF2I, GTF2IRD1, GTF2IRD2, GTF2IRD2B, GTF3A, GTF3C2,
GTF3C3, GTF3C4, GTF3C5, GTF3C6, GTPBP1, GTPBP10, GTPBP2, GTPBP3, GTPBP4, GTPBP6, GTPBP8, GTSE1, GTSE1-DT, GTSF1L, GUCA1B, GUCA2A, GUCD1, GUCY1A1, GUCY1A2, GUCY1B1, GUCY1B2, GUCY2D, GUCY2EP, GUK1, GULP1,
GUSB, GUSBP1, GUSBP11, GUSBP2, GUSBP4, GUSBP5, GXYLT1, GXYLT2, GYG1, GYG2, GYG2P1, GYPA, GYPB, GYPC, GYS1, GZF1, H1-1, H1-10, H1-10-AS1, H1-2, H1-3, H1-4, H1-5, H1-6, H1-7,
H1-8, H1-9P, H19, H2AC11, H2AC12, H2AC13, H2AC16, H2AC17, H2AC20, H2AC21, H2AC25, H2AC2P, H2AC4, H2AC6, H2AC8, H2AJ, H2AX, H2AZ1, H2AZ2, H2BC10, H2BC11, H2BC12, H2BC13, H2BC14, H2BC17,
H2BC21, H2BC26, H2BC3, H2BC4, H2BC5, H2BC8, H2BC9, H3-3A, H3-3B, H3C10, H3C11, H3C12, H3C2, H3C3, H3C6, H3C7, H3C8, H3P6, H4C1, H4C11, H4C13, H4C14, H4C16, H4C2, H4C3,
H4C4, H4C5, H4C6, H4C8, H4C9, H6PD, HAAO, HABP4, HACD1, HACD2, HACD3, HACD4, HACE1, HACL1, HACL2, HADH, HADHA, HADHB, HAGH, HAGHL, HAL, HAMP, HAND2, HAND2-AS1, HAO2,
HAP1, HAPLN1, HAPLN2, HAPLN3, HAPLN4, HAPSTR1, HAR1A, HAR1B, HARBI1, HARS1, HARS2, HAS2, HAS2-AS1, HAS3, HASPIN, HAT1, HAUS2, HAUS3, HAUS4, HAUS5, HAUS6, HAUS7, HAUS8, HAVCR1, HAX1,
HBEGF, HBP1, HBQ1, HCAR1, HCCAT5, HCCS, HCFC1, HCFC1R1, HCFC2, HCG11, HCG25, HCG4, HCK, HCLS1, HCN1, HCN2, HCN3, HCN4, HCRT, HCRTR1, HCRTR2, HCST, HDAC1, HDAC10, HDAC11,
HDAC2, HDAC3, HDAC4, HDAC5, HDAC6, HDAC7, HDAC9, HDDC2, HDDC3, HDGF, HDGFL1, HDGFL3, HDHD2, HDHD3, HDHD5, HDHD5-AS1, HDIP1, HDLBP, HDX, HEATR1, HEATR3, HEATR5A, HEATR5B, HEATR6, HEBP1,
HEBP2, HECA, HECTD1, HECTD2, HECTD3, HECTD4, HECW1, HECW2, HEG1, HELB, HELQ, HELT, HELZ, HELZ2, HEMK1, HEMK2, HEPACAM, HEPACAM2, HEPN1, HERC1, HERC3, HERC4, HERC5, HERC6, HERPUD1,
HERPUD2, HES1, HES2, HES3, HES4, HES5, HES6, HES7, HEXA, HEXA-AS1, HEXB, HEXD, HEXIM1, HEXIM2, HEY1, HEY2, HEYL, HFE, HFM1, HGD, HGF, HGFAC, HGH1, HGSNAT, HHAT,
HHATL, HHEX, HHIP, HHIPL1, HHIPL2, HIBADH, HIBCH, HIC1, HIC2, HIF1A, HIF1A-AS2, HIF1AN, HIF3A, HIGD1A, HIGD1C, HIGD2A, HIGD2B, HILPDA, HINFP, HINT1, HINT2, HINT3, HIP1, HIP1R, HIPK1,
HIPK2, HIPK3, HIPK4, HIRA, HIRIP3, HIVEP1, HIVEP2, HIVEP3, HJURP, HK1, HK2, HLA-DMA, HLA-DMB, HLA-DOA, HLA-DQA1, HLA-DQB1, HLA-DRB5, HLA-DRB6, HLA-E, HLA-H, HLA-L, HLCS, HLF, HLTF, HLX,
HM13, HMBOX1, HMCES, HMCN1, HMG20A, HMG20B, HMGA1, HMGA2, HMGB1, HMGB2, HMGB3, HMGB3P1, HMGCL, HMGCLL1, HMGCR, HMGCS1, HMGCS2, HMGN1, HMGN2, HMGN3, HMGN4, HMGN5, HMGXB3, HMOX1, HMOX2,
HMSD, HMX2, HMX3, HNF1A, HNF1A-AS1, HNF1B, HNF4A, HNMT, HNRNPA0, HNRNPA1, HNRNPA1L2, HNRNPA1P10, HNRNPA2B1, HNRNPA3, HNRNPC, HNRNPD, HNRNPDL, HNRNPF, HNRNPH1, HNRNPH2, HNRNPH3, HNRNPK, HNRNPKP3, HNRNPL, HNRNPLL
